# negative regulation of transcription by RNA polymerase II (part 1 of 3)

Organism: Mus musculus
Source: Gene Ontology annotations
Aspect: biological process
Evidence codes: IBA biological aspect of ancestor; IDA direct assay; IEA electronic annotation; IEP expression pattern; IGI genetic interaction; IMP mutant phenotype; IPI physical interaction; ISA sequence alignment; ISO sequence orthology; ISS sequence or structural similarity; NAS non-traceable author statement; TAS traceable author statement

Any process that stops, prevents, or reduces the frequency, rate or extent of transcription mediated by RNA polymerase II.

Genes annotated directly (582):
- Cebpg: involved in, IDA PMID:7501458
- Aebp2: involved in, IMP (has input Fabp4) PMID:10329662
- Bmp2 (bone morphogenetic protein 2): acts upstream of, ISO | acts upstream of or within, IDA (has input Pax1) PMID:9585504; ISO PMID:9187146 | involved in, IMP PMID:16314491
- Glis1: acts upstream of or within, IDA PMID:12042312 | involved in, IDA PMID:12042312
- Eid2: acts upstream of or within, ISO PMID:14585496 | involved in, ISS; IEA; ISO
- Ahr: acts upstream of or within, IDA PMID:18223155
- Etv3: acts upstream of or within, IDA PMID:12007404 | involved in, IDA (has input Myb; has input Myc; has input Cdk1) PMID:12007404
- Smad5: involved in, IDA (has input Pdgfa) PMID:22964636
- Lcor: acts upstream of or within, IDA PMID:17392792; IMP (has input Gh) PMID:17392792 | involved in, ISO
- Atn1: acts upstream of or within, IDA PMID:16702404 | involved in, IEA; ISO
- Ncor1: acts upstream of or within, IGI with Esr1 PMID:11030619; IMP (occurs in liver) PMID:11328825; IGI with UniProtKB:P10037 PMID:16030140; IGI with Ube2i PMID:16421255; 3 more | involved in, IBA; IEA; ISO
- Spi1: involved in, IDA (has input Cd1d1) PMID:16002702; IMP (occurs in neutrophil) PMID:30911105; IEA; ISO
- Cul3: acts upstream of or within, IMP PMID:17339333
- Psen2 (presenilin 2): involved in, IMP PMID:20208556
- Hmg20a: acts upstream of or within, IMP PMID:22570500
- Hexim1 (hexamethylene bis-acetamide inducible 1): involved in, IEA; IBA; ISO
- Nr2e3: acts upstream of or within, IGI with Crx (has input Opn1mw) PMID:15689355; IGI with Crx (has input Opn1sw) PMID:15689355
- Zbtb46: involved in, IDA PMID:22851594; IBA
- Sall1: acts upstream of or within, IDA PMID:11836251; IGI with Hoxd13 (has input Epha4) PMID:19168674 | involved in, IDA PMID:16707490; IMP PMID:18470945; IEA; ISO
- Gatad2b: involved in, IEA; IBA
- Sema4d: involved in, IDA (part of semaphorin-plexin signaling pathway) PMID:22019888; IEA; ISO
- Heyl: involved in, IDA PMID:21259317; IBA
- Arid4a: involved in, NAS PMID:22865885; NAS PMID:9651585
- Mmp12: involved in, IMP PMID:24784232
- Bcl6b: acts upstream of or within, IDA PMID:9632807 | involved in, IBA
- Cela1 (chymotrypsin-like elastase family, member 1): acts upstream of or within, IMP (occurs in pancreas) PMID:17222338
- Olig2: acts upstream of or within, IDA (has input Mnx1) PMID:15655114
- Hipk2: involved in, IDA PMID:9748262
- Ahrr: involved in, IDA PMID:19251700
- Gsc: acts upstream of or within, IGI with Foxh1 (has input Mixl1) PMID:17568773 | involved in, IDA (has input Gsc) PMID:9417125
- Trim28: acts upstream of or within, IGI with Zfp568 PMID:22110054; IDA PMID:8986806
- Trib1: involved in, IDA PMID:17724128
- Prnp: involved in, IMP PMID:20145049
- Igf2: involved in, IMP PMID:16901893
- Pcbp3: acts upstream of or within, IDA PMID:22521865
- H1f4: acts upstream of or within, IGI with H1f3 PMID:22083958; IGI with H1f2 PMID:22083958
- H1f3: acts upstream of or within, IGI with H1f2 PMID:22083958; IGI with H1f4 PMID:22083958
- Irf2: involved in, IDA PMID:2208287
- Rara: acts upstream of or within, IGI with Ncor1 PMID:7566114; IDA (has input Pou5f1) PMID:8152920 | involved in, IBA
- Hes2: involved in, IBA; ISO; IEA
- Zfp57: acts upstream of or within, IDA PMID:15070898 | involved in, IBA
- Cebpb: involved in, ISO; IEA; ISS; ISS PMID:15308669
- Dach1: acts upstream of or within, IDA PMID:17182846; IGI with Jun (has input Ccna2) PMID:17182846; IGI with Jun (has input Pak3) PMID:17182846; IMP PMID:20869363 | involved in, IEA; ISO
- Rsl1: acts upstream of or within, IMP (occurs in liver) PMID:22801370; IMP (occurs in metanephros) PMID:22801370
- Msx2: acts upstream of or within, IGI with Myocd PMID:17030628; IGI with Tbx2 PMID:18285513; IDA PMID:9265625 | involved in, IDA PMID:20843790; IDA PMID:8861098; IEA; ISO
- Hopx: acts upstream of or within, IDA PMID:12297045; IGI with Srf (has input Sftpb) PMID:17409236; IGI with Srf (has input Sftpc) PMID:17409236; IGI with Srf (has input Sftpa1) PMID:17409236; 6 more
- Prdm16 (PR domain containing 16): acts upstream of or within, IMP (occurs in brown fat) PMID:24703692 | involved in, ISS; ISO
- Myc (Myc proto-oncogene, bHLH transcription factor): acts upstream of or within, IDA (has input Slc11a1) PMID:12196193 | involved in, ISO
- Nkap: acts upstream of or within, IMP PMID:20610818 | involved in, ISS; IEA; ISO
- Paf1: involved in, IMP PMID:19345177
- Tcf7l2: acts upstream of or within, IMP PMID:23260145 | involved in, ISO
- Hexim2: involved in, IEA; IBA; ISO
- Traf7: acts upstream of or within, IDA PMID:16162816
- Rnf2: acts upstream of or within, IMP (occurs in fibroblast; has input Hoxb13) PMID:16687444; IMP (occurs in fibroblast; has input Hoxa1) PMID:16687444; IMP (occurs in fibroblast; has input Hoxa7) PMID:16687444; IMP (occurs in fibroblast; has input Hoxb3) PMID:16687444; 4 more | involved in, IMP PMID:24034696; IEA; ISO
- Mbd2: acts upstream of or within, IMP PMID:11242117; IMP PMID:11274056; IMP (has input Lect2) PMID:18644872 | involved in, IBA; IEA; ISO
- Mael: acts upstream of or within, IMP (occurs in testis) PMID:18694567 | involved in, IBA
- Hoxc8: acts upstream of or within, IDA PMID:8649375 | involved in, IEA
- Flcn: involved in, IMP (has input Gpnmb; has input Tfe3) PMID:21209915; IBA; IEA; ISO
- Ezh2: acts upstream of or within, IDA (has input Sfrp1; has input Fas) PMID:24105743 | involved in, IDA PMID:26658965; ISS; ISO; IEA
- Runx1: involved in, IDA PMID:18258917
- Dll4: involved in, IMP PMID:15466159
- Phf14: acts upstream of or within, IDA PMID:22730381
- Fgfr2 (fibroblast growth factor receptor 2): acts upstream of or within, IMP PMID:16989802
- Men1: acts upstream of or within, IDA (occurs in fibroblast; has input Igfbp2) PMID:15044367 | involved in, ISO; IEA
- Mbd3l1: acts upstream of or within, ISO PMID:12504854 | involved in, IBA
- Nr0b1: acts upstream of or within, IGI with Nr4a1 (occurs in Leydig cell) PMID:15155786; IMP (has input Cyp17a1) PMID:15155786 | involved in, IBA; ISO; IEA
- Kat5: acts upstream of or within, ISO | involved in, IEA; ISO
- Ankrd33: acts upstream of or within, IDA PMID:20026326
- Hand1: acts upstream of or within, IGI with Sox15 PMID:16759287 | involved in, IGI with Ascl2, Tcf4, Tcf12 PMID:10611232; IEA; ISO
- Ferd3l (Fer3 like bHLH transcription factor): involved in, IDA PMID:12217327
- Smo: acts upstream of or within, IMP (has input Bmp4) PMID:19304890; IMP (has input Msx1) PMID:19304890
- Bmi1: acts upstream of or within, IGI with Pcgf2 (occurs in embryo; has input Hoxb6) PMID:11290297; IGI with Eed PMID:17107999; IMP (has input Sfrp1; has input Fas) PMID:24105743; IDA PMID:9312051; 1 more | involved in, IBA; IEA
- Srebf1: acts upstream of or within, IDA (has input Pck1) PMID:17074803; IGI with Hnf4a (has input Nr1i2) PMID:17636037; IGI with Hnf4a (has input Nr1i3) PMID:17636037; IGI with Hnf4a (has input Nr1h4) PMID:17636037; 5 more
- Txn1: acts upstream of or within, IGI with Txnip (has input Nppa) PMID:18555775; IGI with Dnajb5 (has input Nppa) PMID:18555775
- Myoz1: involved in, IMP PMID:18846255
- Kdm1a: acts upstream of or within, IMP (has input Gh) PMID:17392792; IMP (has input Hey1) PMID:17392792 | involved in, IDA PMID:19497860; ISS; IEA; ISO
- Barx2: acts upstream of or within, IDA PMID:15728386
- Ndn: acts upstream of or within, IMP PMID:22514318 | involved in, IBA
- Thap11: acts upstream of or within, IMP PMID:26876175 | involved in, IEA; ISO
- Hjv: involved in, IMP (occurs in hepatocyte; has input Bmp6; occurs in Kupffer cell; has input Bmp6; has input Bmp6) PMID:25860887
- Foxa2: involved in, IDA (has input Slc2a2; part of glucose mediated signaling pathway; has input Gck; part of glucose mediated signaling pathway) PMID:11875061; ISO
- Nkx3-2: involved in, IDA (has input Runx2) PMID:15703179
- Timeless: acts upstream of or within, TAS PMID:9988221
- Zfp128: acts upstream of or within, IDA PMID:12370310
- Pax6: involved in, IDA PMID:23990468
- Osr2: involved in, IGI with Osr1 PMID:21262216; IBA | acts upstream of or within, IDA PMID:15670784
- Nfix: involved in, IDA PMID:19706729; ISO
- Foxc1: involved in, IMP PMID:28223138
- Dmbx1: acts upstream of or within, IGI with Otx2 PMID:15890343 | involved in, IDA PMID:15890343
- Dicer1: involved in, IMP PMID:20463238; IMP PMID:20805985
- Lef1: acts upstream of or within, IDA PMID:16678101; IDA (has input Cul4a) PMID:19056892 | involved in, ISO
- Ehmt1: acts upstream of or within, IMP (has input Gh) PMID:17392792 | involved in, IBA
- Lmo4: involved in, IMP PMID:18539116
- Bach1: involved in, IDA (has input NCBI_Gene:3043) PMID:8887638; ISS; IEA; ISO
- Raly: involved in, IMP PMID:27251289
- Ddit3: acts upstream of or within, ISO | involved in, IGI with UniProtKB:P21272 PMID:1547942; IDA (part of anterior/posterior axis specification) PMID:16434966; IBA; ISO; 2 more
- Phf19: involved in, IMP PMID:23104054
- Trp63: acts upstream of or within, IDA (occurs in keratinocyte) PMID:23906066; IGI with Notch1 (occurs in keratinocyte; has input Hes1) PMID:16618808; IMP (occurs in keratinocyte; has input Hes1) PMID:16618808; IEP (part of fat cell differentiation; has input Ccdc3) PMID:28827783; 1 more
- Hipk1: involved in, ISS PMID:9748262
- Glis3: acts upstream of or within, IDA PMID:14500813 | involved in, IDA PMID:14500813; IMP (has input NCBI_Gene:25509) PMID:19264802
- E2f8 (E2F transcription factor 8): involved in, IMP PMID:22516201; IMP PMID:23064264; IMP PMID:23064266; IEA; 1 more
- Ybx1: acts upstream of or within, IDA PMID:20004191; IGI with Msx1 PMID:20004191 | involved in, IMP PMID:20713358
- Prmt5: acts upstream of or within, IMP PMID:18347060
- Wwtr1: acts upstream of or within, IGI with Pparg PMID:16099986
- Sp5: involved in, IDA PMID:17090534
- Foxh1: acts upstream of or within, IGI with Gsc (has input Mixl1) PMID:17568773 | involved in, IMP (has input UniProtKB:K7N7F1) PMID:15363409
- Rbbp7: acts upstream of or within, IDA PMID:12376095 | involved in, NAS PMID:22865885; NAS PMID:9651585
- Dkk1: acts upstream of or within, IDA (has input Ptch1) PMID:17128274; IDA (has input Bmp4) PMID:17128274; IDA (has input Shh) PMID:17128274 | involved in, IDA PMID:19850024; IEA; ISO
- Mdfi: involved in, IMP PMID:11238923
- Znhit1: acts upstream of or within, IDA (has input Cdk6) PMID:19501046
- Asxl2: acts upstream of or within, IMP (has input Myh7) PMID:23046516
- Atf3: involved in, IDA (has input Adipoq) PMID:16644691; IEA; ISO
- Chd5 (chromodomain helicase DNA binding protein 5): involved in, IMP (part of negative regulation of cell differentiation) PMID:23318260
- Rela: involved in, IDA (has input Myocd; occurs in fetal cardiomyocyte) PMID:25152367; IEA; ISO
- Tmbim6: involved in, IMP (has input Edem1; part of response to endoplasmic reticulum stress) PMID:19328063
- Rfx5: acts upstream of or within, IMP PMID:16254146
- Prop1: acts upstream of or within, IDA PMID:16678101 | involved in, IDA PMID:16678101
- Msc: involved in, IDA (has input Ckm) PMID:9892671; IMP (has input Ckm) PMID:9892671
- Pcgf2: acts upstream of or within, IGI with Bmi1 (occurs in embryo; has input Hoxb6) PMID:11290297 | involved in, IBA; IEA; ISO
- Pkia: acts upstream of or within, IDA (occurs in fibroblast) PMID:9218452
- Setdb1: acts upstream of or within, IMP PMID:22079090
- Rbpj: involved in, IMP (has input Cdh5) PMID:14701881; IMP (has input Ephb4) PMID:17336907; IMP PMID:21311046; IEA; 1 more
- Gata3: acts upstream of or within, IDA (has input Nfatc2) PMID:18792410; IDA (has input Stat3) PMID:18792410; IDA (has input Stat4) PMID:18792410; IDA (has input Rorc) PMID:18792410 | involved in, IBA
- Mxi1: acts upstream of or within, IDA PMID:15467743 | involved in, IEA; ISO
- Prdm1: acts upstream of or within, IDA (has input Vsx2) PMID:20463215; IDA (has input Prdm1) PMID:18845144 | involved in, IMP PMID:32741026; IEA; ISO
- Isl1: involved in, IMP PMID:18849985
- Wnt10b: acts upstream of or within, IDA PMID:15673614; IDA (has input Fabp4) PMID:15728361; IDA (has input Pparg) PMID:15728361; IDA (has input Cebpa) PMID:15728361
- Gatad2a: involved in, IEA; IBA
- Ppard: acts upstream of or within, IDA PMID:8041794 | involved in, IBA
- Dnajc17: acts upstream of or within, IGI with Nkx2-1 PMID:20160132
- Nkx3-1: involved in, IMP (has input Qsox1; has input UniProtKB:Q9CQK8; has input Clu) PMID:19597465; IEA; ISO
- Ptgs2os: acts upstream of or within, IGI with Hnrnpa2b1 PMID:23907535; IGI with Hnrnpab PMID:23907535
- Sik2 (salt inducible kinase 2): involved in, IDA (negatively regulates lipid biosynthetic process) PMID:21084751; IMP (negatively regulates glycolytic process) PMID:21084751
- Pax4: acts upstream of or within, IDA PMID:10567552 | involved in, IDA (has input Arx) PMID:15930104
- Noc2l: acts upstream of or within, ISA PMID:16322561 | involved in, ISO
- Nr2f1: acts upstream of or within, IDA (has input Pou5f1) PMID:7823919 | involved in, IBA; ISO
- Trpv4: involved in, IMP (occurs in adipocyte; has input Ppargc1a; has input Ucp1; has input Cox7a1; has input Cox8b) PMID:23021218
- Ywhaz: involved in, IDA PMID:21621563; IEA; ISO
- Sufu: acts upstream of or within, IDA PMID:16459298; IDA PMID:10531011; ISO PMID:10564661 | involved in, IEA
- Sox15 (SRY (sex determining region Y)-box 15): acts upstream of or within, IDA (has input Ckm) PMID:10821863 | involved in, IMP PMID:17363903; IBA
- Pcgf6: acts upstream of or within, ISO PMID:12167161 | involved in, IDA PMID:8521824
- Ezh1: acts upstream of or within, IMP PMID:19303854 | involved in, IDA PMID:19026781
- Per2: acts upstream of or within, IDA PMID:9989497 | involved in, IMP PMID:21035761; IBA; ISO
- Sinhcaf: involved in, NAS PMID:22865885
- Foxp1: acts upstream of or within, IDA PMID:14701752; IDA PMID:17428829; IGI with Ncor2 PMID:18347093; IDA (has input Sox17) PMID:20713518; 1 more | involved in, IDA (has input Scgb1a1) PMID:11358962; ISO
- Shh: acts upstream of or within, IDA (has input Wnt10b) PMID:9769173; IDA PMID:9769173 | involved in, IMP (occurs in tooth bud; has input Sp5; occurs in tooth bud; has input Fgf4; occurs in tooth bud) PMID:21447550
- Thrb: acts upstream of or within, IGI with Rxra PMID:22001906; IGI with Ncor1 PMID:7566114 | involved in, IBA
- Gbp4: acts upstream of or within, IGI with Irf7 PMID:22095711
- Peg3: acts upstream of or within, IMP (occurs in head) PMID:24391757
- Foxp3 (forkhead box P3): acts upstream of or within, IDA (occurs in epithelial cell; has input Erbb2) PMID:16230479; IMP (occurs in thymus; has input Erbb2) PMID:16230479; IDA (occurs in T cell) PMID:16769892; IDA (occurs in CD4-positive, alpha-beta T cell; has input Ifng) PMID:17028180; 1 more | involved in, ISS; IEA; ISO
- Gata1: acts upstream of or within, IDA (occurs in dendritic cell; has input Spi1) PMID:17505015; IGI with Trp53 PMID:19411634 | involved in, IBA; IEA; ISO
- Mef2c: acts upstream of or within, IGI with Trp53 PMID:7677753 | involved in, ISS; ISO
- Hnrnpa2b1: acts upstream of or within, IGI with Ptgs2os (occurs in bone marrow macrophage) PMID:23907535
- Ctnnbip1: acts upstream of or within, IDA PMID:16678101 | involved in, IDA PMID:10898789; IEA; ISO; ISS (part of negative regulation of canonical Wnt signaling pathway) PMID:11751639
- Drap1: acts upstream of or within, IDA PMID:12471260 | involved in, IEA; ISO
- Klf3: involved in, IMP (has input Klf8) PMID:18687676
- Skor2: acts upstream of or within, IDA PMID:21937600 | involved in, IDA PMID:18522874; IBA
- Strap: acts upstream of or within, IDA PMID:9856985
- Sox6: acts upstream of or within, IDA PMID:16462943; IMP (occurs in liver) PMID:16462943 | involved in, IMP (has input Hbb-y) PMID:16462943
- Nr0b2: involved in, IBA; ISO; IEA
- Cav1: involved in, IDA PMID:10816572
- Hmx1: acts upstream of or within, ISO | involved in, IMP PMID:10206974
- Tbx20: acts upstream of or within, IGI with Smad4 (has input Tbx2) PMID:19661464 | involved in, IMP (has input Tbx2; has input Sorbs3) PMID:15901664
- Ikzf1: acts upstream of or within, IDA PMID:12617992
- Cdx2: acts upstream of or within, IDA (has input Utf1) PMID:16325584; IDA (has input Fgf4) PMID:16325584; IGI with Pou5f1 (has input Utf1) PMID:16325584; IGI with Pou5f1 (has input Fgf4) PMID:16325584 | involved in, IEA; ISO
- Rreb1: involved in, IMP (occurs in erythroid lineage cell; has input ENSEMBL:ENST00000252951) PMID:20133935; IEA; ISO
- Ncor2: acts upstream of or within, IDA PMID:10077563; IGI with Mef2d PMID:17158926; IMP (occurs in telencephalon; has input Dll1) PMID:17928865; IMP (occurs in telencephalon; has input Hes5) PMID:17928865; 4 more | involved in, IBA; IEA; ISO
- Rhox5: acts upstream of or within, IDA PMID:18077458; IMP (occurs in testis; has input Unc5c) PMID:18077458
- Mypop: acts upstream of or within, IDA PMID:15615774 | involved in, IDA PMID:15615774
- Rtf1: involved in, IMP PMID:19345177
- Hdac5: acts upstream of or within, IDA PMID:10640276; IGI with Myocd PMID:15601857; IGI with Tgfb1 (has input Bglap) PMID:15990875; IGI with Myocd PMID:17940050; 3 more | involved in, IMP PMID:20181743; IEA; ISO
- Pkig: acts upstream of or within, IDA (occurs in fibroblast) PMID:9218452
- Nr1h3: involved in, IDA PMID:21187453; IBA
- Foxj1: involved in, IMP PMID:16002694
- Dlx2: acts upstream of or within, IGI with Dlx1 (has input Olig2) PMID:17678855
- Fgf9: acts upstream of or within, IMP (occurs in mesenchymal stem cell; occurs in hindgut; has input Fgf10) PMID:16308329
- Samd11: acts upstream of or within, IDA PMID:16539743
- Dmrt1: involved in, IDA PMID:20007774; IDA PMID:20616082; IDA PMID:20951351
- Zc3h8: involved in, IDA PMID:12077251
- Mta2: acts upstream of or within, IDA PMID:11749719 | involved in, IBA
- Ccnd3: acts upstream of or within, IDA PMID:23109711
- Zfhx3: acts upstream of or within, ISO | involved in, ISO
- Cbfa2t2 (CBFA2/RUNX1 translocation partner 2): acts upstream of or within, IGI with Cbfa2t3 PMID:19799863; IGI with Tal1 PMID:19799863; IGI with Tcf3 PMID:19799863
- Tfcp2l1: acts upstream of or within, IDA PMID:11073954
- Runx3: involved in, IDA PMID:17352693; IDA PMID:18258917
- Nrip2: acts upstream of or within, IDA PMID:10860982
- Bcl11a: involved in, IMP (has input Hbb-y; occurs in erythrocyte; has input Hbb-bh1; occurs in erythrocyte) PMID:29606353; ISO
- Amotl2: involved in, ISS
- Pax3: acts upstream of or within, IGI with Mitf (has input Dct) PMID:15729346; IGI with Sox10 (has input Dct) PMID:15729346
- Skil: acts upstream of or within, IDA (has input Afp) PMID:10811619; IGI with Trp53 (has input Afp) PMID:15677329; IGI with Tgfb1 PMID:18212064; IGI with Trp53 PMID:18212064 | involved in, IBA; ISO
- Ybx3: involved in, IDA PMID:17934523; ISO
- Otud7b: involved in, IDA (has input Icam1) PMID:21097510; IEA; ISO
- Scrt2: acts upstream of or within, IDA PMID:23434913
- Suds3: involved in, NAS PMID:22865885; NAS PMID:9651585; IBA; IEA; 1 more
- Rxra: acts upstream of or within, IGI with Thrb PMID:22001906 | involved in, IEA; ISO
- Trpv1: involved in, IMP (occurs in adipocyte; has input Ppargc1a) PMID:23021218
- Prdm12: involved in, IDA PMID:26443638
- Jdp2: acts upstream of or within, IDA PMID:11231009; IDA (has input Cebpd) PMID:17464331 | involved in, IDA PMID:11231009; ISO; IEA
- Kdm2b: acts upstream of or within, IDA PMID:21540074 | involved in, IMP PMID:21220025
- Atxn1: acts upstream of or within, IGI with Cic (occurs in lung; negatively regulates transcription by RNA polymerase II) PMID:22014525 | involved in, IBA
- Gps2: involved in, IDA PMID:25519902; IEA; ISO
- Snai2: acts upstream of or within, IDA PMID:18223155 | involved in, ISO; IEA
- Sirt1: involved in, IDA PMID:19470756; IMP PMID:20955178; ISS; IEA; 1 more
- Hoxd8: acts upstream of or within, IGI with Hoxd10 PMID:1756725; IGI with Hoxd9 PMID:1756725 | involved in, IEA
- Epc1: acts upstream of or within, ISO PMID:10976108
- Pparg: acts upstream of or within, IGI with Hmga1 (has input Mmp9) PMID:22207709; IDA PMID:8041794 | involved in, IDA PMID:16127449; IBA; ISO
- Pax2 (paired box 2): acts upstream of or within, IGI with Vax1 PMID:15905411; IGI with Vax2 PMID:15905411
- Nanog: acts upstream of or within, IGI with Bmp7 (occurs in embryonic stem cell; has input T) PMID:16801560; IGI with Ep300 (occurs in embryonic stem cell; has input T) PMID:16801560; IMP PMID:21385842 | involved in, ISO
- Pou4f2: acts upstream of or within, IMP (occurs in retina) PMID:18367606 | involved in, IMP (has input UniProtKB:P49841; occurs in skeletal muscle tissue) PMID:26670484; IDA PMID:8670054; IMP PMID:17145718; IMP PMID:7935408; 1 more
- Nsd2: acts upstream of or within, IGI with Nkx2-5 (has input Pdgfra) PMID:19483677
- N4bp2l2: involved in, IMP PMID:19506020; IBA
- Ppp1r15a: involved in, IDA (has input Ddit3; part of response to endoplasmic reticulum stress) PMID:11381086
- Wwp2: involved in, IDA PMID:15047715; IBA; IEA; ISO
- Zbtb18: acts upstream of or within, IDA PMID:18262495 | involved in, IDA PMID:20059953; IEA
- Pdx1: acts upstream of or within, IDA PMID:17056599
- Wdtc1: acts upstream of or within, IDA PMID:17767906
- Mir7-1: acts upstream of or within, IDA (has input Pax6) PMID:22764048; IMP (has input Pax6) PMID:22764048
- Tle6: involved in, IDA PMID:23990468
- Zgpat: involved in, IBA; ISO
- Ascl5 (achaete-scute family bHLH transcription factor 5): involved in, IMP (has input Cdh1; occurs in ameloblast) PMID:30426815; IMP (has input Cdh1; occurs in dental epithelium) PMID:30504223
- Arid1a: acts upstream of or within, IDA (has input Thbs1) PMID:23129809; IMP (occurs in cardiac muscle cell) PMID:24335282
- Ascl2: involved in, IGI with Tcf4, Tcf12 PMID:10611232; IMP (has input Ccr7; has input UniProtKB:Q62170) PMID:24463518; IEA; ISO
- Lmcd1: acts upstream of or within, IGI with Gata6 PMID:16199866 | involved in, IBA
- Sorbs3: acts upstream of or within, IGI with Rarg PMID:15734736; IMP (has input MGI:MGI:107920) PMID:15734736; IMP (has input Cyp26a1) PMID:15734736; IMP (has input Crabp2) PMID:15734736; 3 more
- Hamp: involved in, IMP (occurs in liver; has input Smad7; occurs in liver; has input Bmp6; occurs in liver) PMID:18539898
- Glrp1: acts upstream of or within, IDA PMID:8810323
- Hesx1: acts upstream of or within, IMP PMID:26188092 | involved in, IDA PMID:17445765; IEA; ISO
- Bhlhe41: acts upstream of or within, TAS PMID:12175508 | involved in, IDA PMID:12397359; IDA PMID:12657651; IBA; IEA; 1 more
- Prox1: acts upstream of or within, IDA PMID:21040746 | involved in, IEA; ISO
- Zhx2: acts upstream of or within, IMP (has input Afp) PMID:10673330; IDA (occurs in neuroblast (sensu Vertebrata)) PMID:19515908 | involved in, IEA; ISO
- Foxg1: acts upstream of or within, IDA PMID:16314515
- Psen1: involved in, IMP PMID:20208556; ISO
- Tagln3: acts upstream of or within, IDA PMID:18480465; IMP PMID:18480465
- Ajuba: acts upstream of or within, IMP PMID:18347060
- Foxa1: acts upstream of or within, IMP PMID:17220277; ISO
- Lpin1: acts upstream of or within, IGI with Nfatc4 PMID:20385772
- Foxf1: acts upstream of or within, IMP (has input Irx3) PMID:11124112; IMP (has input Vcam1) PMID:11124112; IMP (has input Cxcl12) PMID:18421012

Identifier: GO:0000122
Synonyms: down regulation of transcription from RNA polymerase II promoter; down-regulation of transcription from RNA polymerase II promoter; downregulation of transcription from RNA polymerase II promoter; inhibition of transcription from RNA polymerase II promoter; negative regulation of transcription from Pol II promoter; negative regulation of transcription from RNA polymerase II promoter
Parent terms: is a regulation of transcription by RNA polymerase II; is a negative regulation of DNA-templated transcription
Regulates: negatively regulates transcription by RNA polymerase II
Child terms with annotated genes: negative regulation of transcription initiation by RNA polymerase II (8); negative regulation of termination of RNA polymerase II transcription (2)
